Organism: Mus musculus
Source: TFLink, small- and large-scale evidence

Targets (1334):
Hes1 Ankrd37 Gm20715 Hkdc1 Ntrk2 Abhd16a Nlk Fcor Atf7ip Foxh1 Ap5s1 Nr0b1 Fcgr3 Cnnm3 Gne Mapk14 Esd Gpaa1 Xrcc5 Fam222b Ints5 Rab8a Hacl2 Ets1 Rab5b
Id2 Hsp90aa1 1810049J17Rik Txnrd1 Slc2a1 Dus1l Wars1 Cntnap2 Msh6 Slc35b4 Atl3 Cenpl Rpl22l1 Lins1 Ankrd40 Dennd6a Lrsam1 Ywhaz Slc25a1 Map4 Gtf2ird2 Flad1 Uqcc3 Rpl12 Bbof1
H2bc12 Brme1 Eif4g2 Fam3c H2ac12 Mia2 Mrtfa Szrd1 H2bc22 Fut10 Cmas H2bc3 Nde1 Eif5 Zfp799 Vma22 Apoe Proser1 Tsc22d1 Arl6ip1 Them4 Fbxo47 Prkcsh Fzd3 Fam222a
Prepl Fbxo15 Rps19 Ulk2 Ak3 Slc39a6 Mettl2 Tfcp2l1 Cul5 Zmat3 H2ac6 Olig1 Tubb5 Hmox1 Tecpr1 Znfx1 Nkiras2 Tor1a Ddx17 Sec24b Dusp9 H2bc14 Slc3a2 Trh Ndc1
Pcid2 Gpr160 Rimkla Rnf213 Ppp4r3a Cgref1 Abhd3 Baiap2 Rps27a Cic Ago2 H2ac21 Rnf125 Dnajb14 H2ac25 Arhgef12 Lrrc8b Ipo11 Rnf187 Tardbp Tmem39a Josd1 Zbbx Maf1 Irf8
Gnas Cox20 Sigmar1 Dusp1 Sema4b Snx5 B4gat1 Lmna Sapcd2 Tmem214 Hspa4 Snx33 Bscl2 Ap3d1 Prr19 Dhx38 Cflar Lyset Zfp37 Rpl28 Nemp2 Phtf1 Tmem168 Angel2 Rsrp1
Ap2b1 Pdxp Nhlrc3 Psat1 Rmnd1 Zfc3h1 Glyr1 Spink10 Hspe1 Csrnp2 Zfp687 Usp31 Eprs1 Tmem183a Hsd17b12 Hsp90ab1 Zfp846 Got2 Fbxl13 Dnaja1 Rab26 Phf7 Ankrd55 Tlr4 Ube2n
Pwwp2a Atp5mg Scamp1 P2ry6 Cnnm1 Mrps18b Dpf1 Pnpla2 Tmem245 Wiz B3galt4 Prdm10 Rps29 Rraga Cebpzos Zfp672 Mgat2 Abca3 Carmil1 Lnpep Bcl7a Polr2a Casz1 Hoga1 Mat2a
Timm8b Tcf4 Fbxo38 Cdk13 Mkks H2bc27 Pask Haspin Shld1 Ninj1 Crat Hmga1 Rnf44 En2 Klf10 Fra10ac1 Kdm5b Elovl6 Rps12 Sumf2 Gcdh Uxs1 Cep350 G3bp2 Khdc4
Arf2 Cacna2d4 Emg1 Polr3gl Imp4 Ddx25 Mfsd12 Zc3h6 H1f5 Ufsp1 Nanos1 Kdm7a Fam3a Ddx39b Ecpas Hk2 Slc20a1 Sgk1 Rnpep Pgk1 Ubc H2az1 Moap1 Golga5 Irf4
Gtf3c6 Rrm2 Cep295 Atxn2l Ndrg3 Sh3bp5l Rfxap Spry1 Kansl3 Rpl13a Gid8 Jtb Mark3 Nsfl1c Arih1 N4bp1 Ppp1r12b Mettl23 Rpl23a Igfbp2 Klf5 Poldip3 Hnrnpab Ttc14 Ctnnal1
Wdr4 Gm16253 Hacd2 Sde2 Pfn1 AU040320 Ago3 Dapp1 Ctnna3 H2ac22 Kpnb1 Ahctf1 Slc7a5 Rcc1 Pcif1 Rab40c Srsf3 Fam174a Tet3 Trip4 Sap30 Setd5 Ddx3x Nup85 Slc29a1
Utf1 Ndufaf4 Tex264 Gbx2 Ccdc107 Socs2 Kiaa1522 Psmb3 Cisd3 H2ac4 Rpl23 Syt7 Jmjd1c H2ac11 Vangl1 Pnp Rasl10a Miip Chac1 Micall2 Spata22 Erlec1 Amotl2 Adad2 Gsn
Eaf2 Hdhd2 Prdx6 Mcl1 Bcat2 Micos10 Actg1 Parp2 Arl8a R3hcc1 Cdc37 Zcwpw1 Cdk5rap2 Ech1 Zfp280d Sub1 Mcu Tlcd2 Abca17 Snrpg Gtf2b Zfp609 L1td1 Sod1 Arrdc3
Lbhd1 Fam193a Tpi1 Smim14 Nufip2 Acp2 Aarsd1 Fmc1 Fasn Impdh1 Tnrc6c Kntc1 Rab13 Akt1 Vpreb1a Ksr1 Slc39a13 Hipk1 Kdm4c Mylpf Sipa1l3 Set Fbxl9 Lactb2 Slc39a9
Nfix Creld1 Rarg Mak16 Gtf2ird1 Capzb Alyref2 Man1a Aldh18a1 Ikbkg Kmt2d Cdkn1a Aloxe3 Coq9 Agfg1 Mycn Coa5 Ndufa13 Rasd2 Plekhg5 Atg9a Stx11 H1f4 Shroom3 Tuba4a
Gpx4 Insig1 Cfap20 Pnrc2 Tbc1d10b Rbm33 Wsb2 Cnot8 Cpped1 Tia1 Lasp1 Nt5c3 Plod1 Prmt5 Fam171b Klhl21 Mns1 Ufl1 Pml Casp2 Mcmbp Arl4d Actb Gm20695 Fam78a
Cct8 Kat7 Foxr2 Chtop Ring1 Itgav Tmem131 Usf1 H2ac20 Trib3 Nfatc4 Ppp1r13l Aph1b Slx4ip Mymx Pnrc1 Ubb Tdrd3 Dlc1 Lrp5 Nif3l1 Rps10 Rpl9 Immt Fau
Mapk8 Ccnf Naa38 Rab35 Prdx1 Kif5b Bap1 Morf4l1 Txnip Pex12 Actr3b Arhgef1 Aspa Sesn2 Lbr Camkmt Tedc1 Rara Sf3b1 Kras Cyb5d1 Hoxc9 Zbtb7b Pdgfa Msl2
Zfp810 Aebp2 Hus1 Esrrb Rcc1l Ube2l3 Ddx19b Ccdc17 Kit Anxa11 Foxn3 Micu2 Golph3l Ctbp2 Slc2a3 Smarcc2 Txnl4b Inhbb Tsn H2ac13 Ercc6l2 Uggt1 Gpr176 Fos Hydin
Neurl4 H1f3 Ctdsp1 Gm10308 Evi5 Nudt5 Ptpn3 Atn1 Rps28 Rb1cc1 Wdr26 Rft1 Ankzf1 Scyl3 Eci1 Knstrn Kmt2e Lmtk2 Rnf5 Tubb4b Cers2 Plk3 Tpm1 Dcph1 Hnrnpa1
Desi2 Klhl26 Mitd1 Dimt1 Ddx43 Pkp2 Crlf3 Dusp10 Dynll2 Rpl15 Dagla Ddhd2 Cbx7 Bmal1 Atoh8 Mkrn1 Plekha4 Gm10190 2410137M14Rik Hnrnpl Sirt1 Zfhx2 Mllt1 Gtf3c3 Bola3
Vegfa Gnaz Tmpo Sacm1l Ccdc126 Pagr1b Mrpl49 Arhgap25 Tti2 Ndufs7 Tmem163 Cry2 Eeig1 Smap1 H2bc21 Ptms Fbxo11 H2ac10 Phrf1 Rab29 Fbxw2 Wdr90 Lamtor2 Ndufaf3 Mcoln2
Ccdc171 Tbx3 Arl15 Mapk6 H1f10 Map2k6 Cripto Fgf4 Ptp4a2 Gadd45a Chd8 Rps24 Ldha Pus10 Id1 Ttc41 Rps23rg1 Golt1b Tsen34 Adgrl2 Arid1a Rpl5 Tubgcp5 Traf7 Rbpj
Rbmxl2 Tuba1a Eri3 Ubqln4 Id3 Pms1 Gpc2 Mtf2 H2bc4 Efcab12 Ccdc88a Dgcr8 Got1 Klf4 Zfp532 Zfp786 Tmem42 Eif4a1 Hexim1 Etv5 Ublcp1 Hspa5 Ndufb5 Syce1 Rgs10
Tmem243 Rps9 Ppp1r15a Rrp15 Jarid2 Rps18 Hnrnpf Tmem106b Tpk1 Pts Slc16a6 Septin11 Gm20449 Ppp2r2d Tcf12 Cldn4 Wwp1 Cecr2 Retreg2 Sp3 Daglb Ppp1r7 Rpl18 Unc5a Ttc21b
Wwox Agbl5 Ltbp1 Nr1d1 Tob1 Fbxw8 Hmces Ccdc159 Tmbim1 P4ha1 Gm19426 Ipo7 Zc3h10 Rdh10 Sirt4 Scaf1 Slc15a4 Cyp1b1 Ubald1 Abcb6 Trim17 Appl2 Rprd2 Grcc10 Rpsa
Plcxd1 Neurog3 Top3b Tuba1b Ssr4 Thra Ccdc174 Eapp Eif1 Clcn3 Oplah Mettl3 H2ac23 Eif2a Ddx19a Pym1 Mepce Enc1 Disp1 Cnppd1 Sfxn5 Tmem222 Mettl26 Arhgap26 H2bc7
Pigb Sf3b3 Ifrd1 Rpl18a Rpl41 Dazap1 Grk4 Gm49342 Akap11 Flywch1 Slc12a2 Prmt7 Stk31 2810408A11Rik Cyp27a1 Slc7a6os Ccnd1 2610318N02Rik Mllt6 Lrrc41 Parp11 Gm15217 Rplp1 Calr Nr2c2
Klc3 Fyn Meiosin H2bc18 Coil Eno1 Asb7 Eef1b2 Tgif1 Adrb2 Egr1 Xrcc3 Eif4a2 Lefty2 Nr1h3 Ywhae Ppl Rpl4 Calm3 Frg2f1 Rrm1 Gpc4 Spred2 Mdm2 Ddit3
Pten 2410002F23Rik Aqp5 Srsf2 Birc3 Utp14b Tmem205 Drg1 Cdh1 Arih2 Akt1s1 Ints10 Ints6 Slc7a7 H2bc9 Ppa2 Osbpl11 Prpsap1 Phf8 Themis2 Armc10 Idh1 Vps26c Piezo1 Rab30
Plekhg4 Spry4 Rpl7 Pigl Calu Tbc1d17 Asph Sema6a Eps15 Srsf7 H2ac15 Zfp866 Ssbp4 Mapk1ip1 Lemd2 Tet2 Slc25a39 Knl1 Ccdc167 Hnrnpu Rfx7 Hormad1 Nanog Mad1l1 Resf1
Hfm1 Vrtn Sox11 Yars2 Igsf8 Atosa Olig2 Txndc15 Idh3g Sulf2 Pld2 Bad H1f2 Zfp935 Otub2 Zkscan2 Tbl1xr1 Mcm3 Clba1 Thap2 Slc33a1 Epop Eid1 Dusp6 Zbtb37
Jade1 Ttc39d Sp2 Entpd5 Dppa2 Slc38a2 Fbxo6 Synj1 Mreg Zfp36l1 Kat6b Uba52 Ppp1r10 Mgme1 Zdhhc6 Supt5 Bag1 Pdk1 Ik Mrpl30 Hist1h2ap Klhl22 Igsf9 Dnajc7 Obi1
Slbp Acp6 Nsd1 Dars2 Polr2i Sun2 Ube2d3 Fam219b Dppa5a Mtmr10 Fbxo7 Sulf1 Trim44 Nop14 Senp6 Rps20 Ncoa5 Ednrb Ly96 Wdr75 Septin4 Rpl13 Yipf2 Rasgrf2 Gm43720
Cep131 Ormdl3 Myc Klf3 Zc3h12a Agpat1 Hspa8 Smim33 Rpl36a Gart Oxsr1 Naa60 Bpnt1 Pex13 Chmp5 Stx12 Ccng1 Anp32a Tex14 Gtf2a1 Ubn1 Btg2 Eef1a1 Vamp4 Marchf8
Junb Apba1 Cyb5r1 Tut7 Igkj5 Foxk2 Sinhcaf Fbf1 Erh Uqcrh Cdx1 Porcn 1110004F10Rik Cnpy1 Amd1 Edf1 Prr14 Pde4d Azin1 Rrn3 Mboat7 Ep300 Ebpl Agap2 Bola1
Eif5a2 Glul Rps27 Elovl5 Cd53 Cct7 Tmtc2 Wbp4 Slc25a34 Kcnab3 Wdr25 Zw10 Hnrnpa2b1 Man2b2 Odad3 Srprb Impa2 Bmp4 Map1lc3b Osbp Agpat4 Ccnd2 Pnpla6 Fn1 Igf2bp3
Poglut1 Cc2d1a Lmln Ciart Mpc2 Fignl1 Tiparp Tubb3 Prickle1 H1f1 Sntb2 Zfp219 Vdac1 Fpgs Zfp553 Yjefn3 Ptbp1 Trdmt1 Ldb1 Ciapin1 H2ax Rpl6 Daxx Dnph1 Ptpn23
Ssr2 Cygb U2surp Son Epc1 Map3k4 Lpin1 Kdm2b Sphk2 Cdc123 Nipal3 Gsto1 Znhit2 Lias Slc6a16 Zdhhc17 Rps6ka1 Mettl4 Alg9 Rif1 Kbtbd6 H3c1 Galnt1 Ilf2 Clhc1
Rabggtb Smad7 Topors Sgf29 Ccdc124 Usp8 H2ac18 Eif2s2 Hoxa1 Mmadhc Gjc1 Zfp597 Macir Acsl3 Zic3 Elf1 Snrnp27 Dmxl1 Aplp2 Slc25a12 Ftl1 Gls Odad4 H4c1 Ipo8
Eef2 Tasor2 Rcc2 Hsf2bp Iqcb1 Trim6 Tex30 Fzd7 Man1a2 Vps52 Rnf126 Gm43552 Ubac2 Ndufv3 Npm1 Ptma Hsp90b1 Triobp Ca14 Adgrl1 Aldoa Folr1 Cfap298 Pou5f1 Gapdh
Znrf1 Tprg1l Patz1 Nsmce1 Ak2 Cul4a Plekhm1 B3gnt7 Tomm40l Psmb5 Pura Vti1a Phb2 Trappc2b Caml Wapl Esco1 1700056E22Rik Clic4 Rps8 Ube2q1 Arid3b Top2b Srsf1 Aqp3
Etfa Rab7 Ptp4a1 Cep95 Pate2 Spry2 Tpgs1 Kmt5a Sgo2 Plekhg2 Cln3 Rps19bp1 Sharpin Nsun2 Rcn2 Brd2 Otud4 Ssbp2 Tyms Nudt3 Fam169a Def6 Pus3 Ddx46 H2ac7
Plekha1 Pdhb Brk1 Hnrnpr Upf3b Calm1 Cd109 Gsk3a Upp1 Nabp1 Ddit4 Cenpv Ier5l Tmem191 Creld2 Ctnnb1 Fgfr2 H2ac8 Gpr137 Ankef1 Slc27a4 Sirt7 H3c2 Becn1 Rsad1
Usp3 Catsperg1 Zfp57 Cradd Smad3 Ndel1 Sap30l Top1 Mei1 Zfp617 Ankle2 Ccnl1 Cxxc1 Sdhd Ntn1 Unc50 Nop56 Zfp451 Tmem107 Rps6 Ier2 Arc Calm2 Commd6 Tmem160
Tfrc Sh3bp1 Ptprs Slc39a4 B4galt3 Dcaf7 Dcp1a Sfswap Ncoa7 Tdh Rps2 Mybl2 Anapc10 Lratd1 Rabep1 Tcf15 Med25 Ppil3 Pabpc1 Gm9949 Foxj3 Zfp385b Dvl3 A930004D18Rik Trim71
Tfap2c Rnf4 Alg12 Usp4 Tmem208 Nars1 Rpl3 Pradc1 Ggact Rbpms Alpl Cmklr2 Mdk Rps15 Anks3 Coq8a Atxn7 Xpo7 Cmss1 Ivns1abp Mrpl52 Mamstr Pdss1 Ptpa Izumo1
Slc7a6 Etnk1 Tpt1 Exoc7 Galnt11 Ncdn Cnih4 Rmnd5b Zfas1 Pcbp1 Ssc4d Kiaa0895 Triap1 Fv1 Zfp710 Ldlr Msantd3 Recql Tle4 Dda1 Noc3l Klf2 Rps11 Slc47a1 Hyls1
Errfi1 Zmiz1 Zfp174 Dennd10 Ctcf Gpx1 Ppia Pmaip1 Fam217b Sfpq Atp6v1h Ndufa7 Vps35l Rnf14 Slc16a3 Pigm Cited2 Mpzl1 Trim28 Farsa Dbp Ormdl1 Rplp0 Lrrc8d Nfatc2ip
Fiz1 Fbxo31 Zwilch Stag3 Slmap Trim68 Cenpu Scarb2 Spp1 Mettl5 Zfp882 Nucleolin Ppp4r3b Mob1a Nkiras1 Btf3l4 Klf9 Zfp524 Mfsd11 Qki Atad1 Ap3m2 Nrxn1 Itpk1 Spg11
Stpg1 Dicer1 Cdc20 Chchd1 Exosc2 Rdm1 Dedd Etnk2 Maco1 Ddx50 Gm28778 Uba2 Mrpl1 Sall4 Cep20 1700064H15Rik Glis2 Nvl Polr3e Polg Cggbp1 Otop1 Fam169b Srp19 Cltc
Gm7008 Bcl3 Bcar3 Nuak2 Rpl10a Arf3 Mrs2 Chd2 Lipe Urgcp Ets2 Map3k12 Ndufb10 Ing1 Slc25a36 Camk2n1 Cnpy3 Ndufs1 Fgf9 Alg13 Swsap1 Pxmp4 Tsnax Ndufa2 H3-3a
Cops7a Scd2 Jmjd6 Gclc Ywhag Epha2 Rwdd1 Ptpn6 Rab3a

Transcription factor: Ell2 (elongation factor for RNA polymerase II 2)
